Gene set: fatty acid elongation
Species: Homo sapiens
Database: Harmonizome dataset GO Biological Process Annotations 2025
Description: The elongation of a fatty acid chain by the sequential addition of two-carbon units. (Gene Ontology, GO_0030497)
Link: http://amigo.geneontology.org/amigo/term/GO:0030497
Set type: biological process
Association: gene-biological process associations from curated gene annotations
Measurement: association by literature curation

Genes (14):
ABCD1, ELOVL1, ELOVL2, ELOVL3, ELOVL4, ELOVL5, ELOVL6, ELOVL7, HACD1, HACD2, HACD3, HACD4, HSD17B12, TECR
